# xenobiotic transport across blood-brain barrier

Organism: Xenopus tropicalis
Source: Gene Ontology annotations
Aspect: biological process
Evidence codes: IBA biological aspect of ancestor

The directed movement of a xenobiotic through the blood-brain barrier.

Genes annotated directly (1):
- abcg2 (ATP binding cassette subfamily G member 2 (Junior blood group)): involved in, IBA

Identifier: GO:1990962
Parent terms: is a xenobiotic transport; is a transport across blood-brain barrier
